Organism: Danio rerio
Source: Alliance of Genome Resources disease annotations
Evidence codes: IEA electronic annotation

Associated genes (9):
- ift172 (intraflagellar transport 172): implicated via orthology, IEA based on Ift172 (Mmu)
- tbc1d32 (TBC1 domain family, member 32): implicated via orthology, IEA based on Tbc1d32 (Mmu)
- dync2h1 (dynein cytoplasmic 2 heavy chain 1): implicated via orthology, IEA based on Dync2h1 (Mmu)
- qsox1 (quiescin Q6 sulfhydryl oxidase 1): implicated via orthology, IEA based on Qsox1 (Mmu)
- cplane2 (ciliogenesis and planar polarity effector 2): implicated via orthology, IEA based on Cplane2 (Mmu)
- shha (sonic hedgehog signaling molecule a): marker via orthology, IEA based on Shh (Rno)
- shhb (sonic hedgehog signaling molecule b): marker via orthology, IEA based on Shh (Rno)
- pcsk5a (proprotein convertase subtilisin/kexin type 5a): implicated via orthology, IEA based on Pcsk5 (Mmu)
- pcsk5b (proprotein convertase subtilisin/kexin type 5b): implicated via orthology, IEA based on Pcsk5 (Mmu)

Further genes annotated to more specific terms (1):
zic3

Disease: VACTERL association
A syndrome that is characterized by the presence of at least three of the following: vertebral defects, anal atresia, cardiac defects, tracheo-esophageal fistula, renal anomalies, and limb abnormalities.
Identifier: DOID:14679
Synonyms: VACTEL association; VACTERL/VATER association; VACTERL Syndrome; VATER Association; Vertebral Anal Tracheoesophageal Esophageal Radial anomalies; vertebral defects, anal atresia, tracheoesophageal fistula with esophageal atresia, and radial dysplasia
Parent terms: is a imperforate anus; is a congenital heart disease; is a syndrome; is a Congenital Limb Deformities; is a Tracheoesophageal Fistula
Child terms with annotated genes: X-linked VACTERL association (1)
